Mycobacterium avium infection
Homo sapiens, DisGeNET, all sources

UMLS: C1411980
Class: Disease or Syndrome

Score below 0.1, mostly text-mined (10):
- TNFSF8 (TNF superfamily member 8)
- CD70 (CD70 molecule)
- HSPE1 (heat shock protein family E (Hsp10) member 1)
- ICAM1 (intercellular adhesion molecule 1)
- IFNG (interferon gamma)
- TNFRSF9 (TNF receptor superfamily member 9)
- STAT1 (signal transducer and activator of transcription 1)
- STAT4 (signal transducer and activator of transcription 4)
- TNFSF4 (TNF superfamily member 4)
- TNFSF9 (TNF superfamily member 9)
